Organism: Homo sapiens
Source: Harmonizome dataset CTD Gene-Chemical Interactions
Set type: chemical
Association: gene-chemical associations by manual literature curation
Measurement: association by literature curation

Genes (9):
CASP3, HIF1A, NDRG1, NFKBIA, ATR, PARP1, ATM, CASP7, CXCL8

Gene set: nickel monoxide
Link: http://ctdbase.org/detail.go?type=chem&acc=C028007
